PMC9133742-Table1.XLSX-RRA 1 5-Up
Homo sapiens, Enrichr library Rummagene signatures

Study: PMC9133742
Set type: gene sets mined from supplementary tables of open-access papers
Resource: https://rummagene.com/

Labelled up (92):
- ABCA6 (ATP binding cassette subfamily A member 6)
- ADIPOQ (adiponectin, C1Q and collagen domain containing)
- ANKRD29 (ankyrin repeat domain 29)
- ARFGEF3 (ARFGEF family member 3)
- ARRDC3 (arrestin domain containing 3)
- ASPN (asporin)
- BMP4 (bone morphogenetic protein 4)
- C1QTNF2 (C1q and TNF related 2)
- C1QTNF7 (C1q and TNF related 7)
- CA3 (carbonic anhydrase 3)
- CCDC14 (coiled-coil domain containing 14)
- CCL5 (C-C motif chemokine ligand 5)
- CFH (complement factor H)
- CHRDL1 (chordin like 1)
- CNTN4 (contactin 4)
- COL8A1 (collagen type VIII alpha 1 chain)
- COTL1 (coactosin like F-actin binding protein 1)
- CRISPLD1 (cysteine rich secretory protein LCCL domain containing 1)
- CYS1 (cystin 1)
- DDIT4 (DNA damage inducible transcript 4)
- DGKE (diacylglycerol kinase epsilon)
- EIF1AX (eukaryotic translation initiation factor 1A X-linked)
- EIF1AY (eukaryotic translation initiation factor 1A Y-linked)
- FAM161A (FAM161 centrosomal protein A)
- FAXDC2 (fatty acid hydroxylase domain containing 2)
- FBLN2 (fibulin 2)
- FBXO9 (F-box protein 9)
- FNDC1 (fibronectin type III domain containing 1)
- FOXO1 (forkhead box O1)
- FREM1 (FRAS1 related extracellular matrix 1)
- FRZB (frizzled related protein)
- GDF10 (growth differentiation factor 10)
- GPAM (glycerol-3-phosphate acyltransferase, mitochondrial)
- GSN (gelsolin)
- HTR2B (5-hydroxytryptamine receptor 2B)
- IFI44L (interferon induced protein 44 like)
- IRF6 (interferon regulatory factor 6)
- JCHAIN (joining chain of multimeric IgA and IgM)
- KDM5D (lysine demethylase 5D)
- LRP6 (LDL receptor related protein 6)
- LSMEM2 (leucine rich single-pass membrane protein 2)
- LTBP2 (latent transforming growth factor beta binding protein 2)
- LTC4S (leukotriene C4 synthase)
- MFAP4 (microfibril associated protein 4)
- MME (membrane metalloendopeptidase)
- MNS1 (meiosis specific nuclear structural 1)
- MTURN (maturin, neural progenitor differentiation regulator homolog)
- NAP1L3 (nucleosome assembly protein 1 like 3)
- NDC80 (NDC80 kinetochore complex component)
- NECAB1 (N-terminal EF-hand calcium binding protein 1)
- NPPA (natriuretic peptide A)
- NPPB (natriuretic peptide B)
- NRK (Nik related kinase)
- OGDHL (oxoglutarate dehydrogenase L)
- OGN (osteoglycin)
- OMD (osteomodulin)
- P2RY13 (purinergic receptor P2Y13)
- PCDH19 (protocadherin 19)
- PCSK5 (proprotein convertase subtilisin/kexin type 5)
- PDK4 (pyruvate dehydrogenase kinase 4)
- PENK (proenkephalin)
- PHLDA1 (pleckstrin homology like domain family A member 1)
- PLIN1 (perilipin 1)
- PLXNC1 (plexin C1)
- PODN (podocan)
- PPFIA4 (PPFI scaffold protein A4)
- PRELP (proline and arginine rich end leucine rich repeat protein)
- RBM43 (RNA binding motif protein 43)
- RERGL (RERG like)
- RNASE6 (ribonuclease A family member 6)
- RPS4X (ribosomal protein S4 X-linked)
- SCN2B (sodium voltage-gated channel beta subunit 2)
- SCN3A (sodium voltage-gated channel alpha subunit 3)
- SEZ6L (seizure related 6 homolog like)
- SFRP4 (secreted frizzled related protein 4)
- SLC16A9 (solute carrier family 16 member 9)
- SMOC2 (SPARC related modular calcium binding 2)
- SPATA18 (spermatogenesis associated 18)
- THBS4 (thrombospondin 4)
- TMEM200A (transmembrane protein 200A)
- TNMD (tenomodulin)
- TNNI1 (troponin I1, slow skeletal type)
- TSC22D3 (TSC22 domain family member 3)
- TSPAN8 (tetraspanin 8)
- USP9Y (ubiquitin specific peptidase 9 Y-linked)
- WDR18 (WD repeat domain 18)
- ZC3H12D (zinc finger CCCH-type containing 12D)
- ZNF107 (zinc finger protein 107)
- ZNF208 (zinc finger protein 208)
- ZNF729 (zinc finger protein 729)
- ZNF91 (zinc finger protein 91)
- ZNF99 (zinc finger protein 99)
